microRNA set: SGK223
Species: Homo sapiens
Database: miEAA, NPInter mature

microRNAs (13):
- hsa-miR-337-3p
- hsa-miR-223-3p
- hsa-miR-2115-3p
- hsa-miR-452-3p
- hsa-miR-1915-3p
- hsa-miR-193a-3p
- hsa-miR-190b-5p
- hsa-miR-338-3p
- hsa-miR-584-5p
- hsa-miR-3145-3p
- hsa-miR-4270
- hsa-miR-190a-5p
- hsa-miR-3171
